Joubert Syndrome 26
Mus musculus, Rat Genome Database disease ontology annotations

A Joubert syndrome characterized by global developmental delay and cerebellar hypoplasia that has material basis in homozygous mutation in the KIAA0556 gene on chromosome 16p12.

Identifier: DOID:0110995
Synonyms: JBTS26; KATNIP & KIAA0556-RELATED DISORDERS; KATNIP-RELATED CONDITION; KIAA0556-RELATED DISORDERS
Parent terms: is a Joubert syndrome
Evidence codes: IAGP association of genotype and phenotype; ISO sequence orthology

Genes annotated directly (1):
- Katnip (katanin interacting protein): IAGP from MouseDO; ISO from OMIM; ISO from ClinVar PMID:16199547
